Hypoproteinemia
Homo sapiens, DisGeNET, all sources

UMLS: C0020639
Class: Disease or Syndrome

Score 0.3 or more (1):
- ALB (albumin)

Score 0.1 to 0.3 (16):
- APOA1 (apolipoprotein A1)
- LIPC (lipase C, hepatic type)
- RPS6KB1 (ribosomal protein S6 kinase B1)
- ACADVL (acyl-CoA dehydrogenase very long chain)
- B2M (beta-2-microglobulin)
- CD55 (CD55 molecule (Cromer blood group))
- LAMB2 (laminin subunit beta 2)
- NPHS1 (NPHS1 adhesion molecule, nephrin)
- PRF1 (perforin 1)
- PRSS1 (serine protease 1)
- TMPRSS15 (transmembrane serine protease 15)
- RAG1 (recombination activating 1)
- RAG2 (recombination activating 2)
- SLC25A13 (solute carrier family 25 member 13)
- DCLRE1C (DNA cross-link repair 1C)
- UBR1 (ubiquitin protein ligase E3 component n-recognin 1)

Score below 0.1, mostly text-mined (7):
SMAD4, MTX1, NEB, SLC9A6, ANGPTL3, ARID5B, BTBD8
